# BDNF

Organism: Homo sapiens
Source: NetPath, ConsensusPathDB

Genes (46):
BAD NGFR MAPK9 TRAF6 GRB2 RANBP9 NFKBIA DOK5 IRS2 NCK2 NTRK2 RPS6KA3 PTPN11 FRS2 SORT1 NCK1 SHC1 GRIA1 RELA NFKB1 FOXO3 GRIA2 SHC4 VAV3 RAF1
FRS3 SHC3 SH2B1 MAPK8 KCNA3 LINGO1 NSF NGF GSK3B AKT1 SH2B2 BDNF ELK1 PTK2B VAV2 MAPK1 CREB1 NTF3 MAPK3 PLCG1 IRS1
